Phenotype: posterior neural keel
Species: Danio rerio
Database: ZFIN single-gene phenotypes, by affected structure or process
Description: Posterior portion of the neural keel that gives rise to the posterior neural rod.
Identifier: ZFA:0007023
Parent terms: is a anatomical entity; is a portion of tissue; part of neural keel
Child terms with annotated genes: spinal cord neural keel (4); hindbrain neural keel (16)
Aspect: zebrafish anatomy

Genes whose perturbation gives this phenotype (1):
- cdh2 (cadherin 2, type 1, N-cadherin (neuronal)): (increased width) cdh2<tb8/+>; cdh2<tm101/+> ZDB-PUB-070912-10; (increased width) cdh2<tb8/+> ZDB-PUB-070912-10; (increased width) cdh2<tb8/tb8> ZDB-PUB-070912-10

Further genes annotated to more specific terms (19):
- rgma (repulsive guidance molecule BMP co-receptor a)
- znf703 (zinc finger protein 703)
- igf2a (insulin like growth factor 2a)
- def6a (DEF6 guanine nucleotide exchange factor a)
- sinup (siaz-interacting nuclear protein)
- hsbp1b (heat shock factor binding protein 1b)
- setdb2 (SET domain bifurcated histone lysine methyltransferase 2)
- peli1b (pellino E3 ubiquitin protein ligase 1b)
- neo1a (neogenin 1a)
- hnf1ba (HNF1 homeobox Ba)
- ctsba (cathepsin Ba)
- hoxb1b (homeobox B1b)
- egr2b (early growth response 2b)
- bptf (bromodomain PHD finger transcription factor)
- gdf3 (growth differentiation factor 3)
- hoxb1a (homeobox B1a)
- spry4 (sprouty homolog 4 (Drosophila))
- gbx1 (gastrulation brain homeobox 1)
- mib1 (MIB E3 ubiquitin protein ligase 1)
